GO term: ESCRT I complex
Species: Candida albicans SC5314
Database: Gene Ontology annotations
Description: An endosomal sorting complex required for transport. It consists of the class E vacuolar protein sorting (Vps) proteins and interacts with ubiquitinated cargoes.
Identifier: GO:0000813
Parent terms: is a ESCRT complex; is a membrane protein complex; part of endosome membrane
Aspect: cellular component
Evidence codes: IBA biological aspect of ancestor; ISS sequence or structural similarity

Genes annotated directly (2):
- VPS23 (ubiquitin-binding ESCRT-I subunit protein): part of, IBA
- VPS28 (ESCRT-I subunit protein): part of, ISS PMID:15371534; IBA
